Organism: Homo sapiens
Source: Harmonizome dataset COMPARTMENTS Text-mining Protein Localization Evidence Scores
Set type: cellular component
Association: protein-cellular component associations from automated text-mining of biomedical literature
Measurement: association by text-mining

Genes (10):
TBX2 NPAT PROX1 NOG ITGB1 RPL10 MARCHF7 CHAT HSPA4 JUN

Gene set: gemmule
Spine-like process found on some neurons, e.g., periglomerular cells of olfactory cortex. (Gene Ontology, GO_0097463)
